Gene set: dendrite (GO:0030425)
Organism: Caenorhabditis elegans
Source: WormEnrichr library GO Cellular Component 2018
Set type: genes annotated to a Gene Ontology cellular component

Genes (81):
- qui-1 (Protein qui-1)
- lin-46 (MoeA N-terminal and linker domain-containing protein)
- dop-5 (G-protein coupled receptors family 1 profile domain-containing protein)
- akt-1 (Serine/threonine-protein kinase akt-1)
- dop-6 (G-protein coupled receptors family 1 profile domain-containing protein)
- moc-1 (MoaB/Mog domain-containing protein)
- ser-6 (G-protein coupled receptors family 1 profile domain-containing protein)
- tax-6 (Serine/threonine-protein phosphatase 2B catalytic subunit)
- gar-2 (G-protein coupled receptors family 1 profile domain-containing protein;Muscarinic acetylcholine receptor gar-2)
- sad-1 (Serine/threonine kinase SAD-1)
- odr-10 (Serpentine receptor class r-10)
- daf-11 (Receptor-type guanylate cyclase daf-11;guanylate cyclase)
- shw-1 (BTB domain-containing protein)
- tba-1 (Tubulin alpha chain)
- cni-1 (Protein cornichon homolog 1)
- glr-1 (Glutamate receptor 1)
- npr-1 (Neuropeptide receptor npr-1)
- dop-2 (Dopamine receptor 2)
- ser-1 (G-protein coupled receptors family 1 profile domain-containing protein)
- sru-38 (Serpentine Receptor, class T)
- mps-1 (MiRP K channel accessory Subunit)
- dma-1 (LRRCT domain-containing protein)
- abi-1 (SH3 domain-containing protein)
- lin-10 (Protein lin-10)
- gcy-12 (Receptor-type guanylate cyclase gcy-12)
- shw-3 (BTB domain-containing protein)
- che-12 (Crescerin-like protein che-12)
- dyf-5 (Serine/threonine-protein kinase dyf-5)
- nlg-1 (Carboxylesterase type B domain-containing protein;Neuroligin-1)
- nsy-4 (Clc-like protein)
- egl-9 (Hypoxia-inducible factor prolyl hydroxylase)
- octr-1 (G-protein coupled receptors family 1 profile domain-containing protein)
- cam-1 (Tyrosine-protein kinase receptor cam-1)
- dyf-3 (Clusterin-associated protein 1 homolog)
- arl-6 (ADP-ribosylation factor-like protein 6)
- egl-47 (putative G-protein coupled receptor egl-47)
- tax-4 (Cyclic nucleotide-gated channel)
- ift-20 (Intraflagellar transport protein 20 homolog)
- trx-1 (Thioredoxin-1)
- ser-7 (G-protein coupled receptors family 1 profile domain-containing protein)
- bra-1 (MYND-type domain-containing protein)
- gar-3 (Muscarinic acetylcholine receptor gar-3)
- sax-7 (Fibronectin type-III domain-containing protein;Neuroglian)
- lite-1 (High-energy light unresponsive protein 1)
- egl-36 (Potassium voltage-gated channel protein egl-36)
- tyra-3 (G-protein coupled receptors family 1 profile domain-containing protein)
- klp-6 (Kinesin-like protein)
- inpp-5K (Inositol polyphosphate 5-phosphatase)
- cwp-5 (Coexpressed With Polycystins)
- dyf-6 (Intraflagellar transport protein 46 homolog)
- ser-3 (G-protein coupled receptors family 1 profile domain-containing protein)
- gcy-36 (Soluble guanylate cyclase gcy-36)
- unc-104 (Kinesin-like protein unc-104)
- kin-3 (Casein kinase II subunit alpha)
- dop-1 (Dopamine receptor 1)
- dyf-7 (Protein dyf-7)
- dat-1 (Sodium-dependent dopamine transporter)
- mksr-2 (B9 domain-containing protein 2)
- tir-1 (ADP-ribosyl cyclase/cyclic ADP-ribose hydrolase;NAD(+) hydrolase tir-1;Sterile alpha and TIR motif-containing protein 1)
- sax-1 (Serine/threonine-protein kinase sax-1)
- hpo-30 (Clc-like protein)
- ser-4 (G-protein coupled receptors family 1 profile domain-containing protein)
- vps-35 (Vacuolar protein sorting-associated protein 35)
- cil-7 (CILiary localization)
- vms-1 (tRNA endonuclease vms-1)
- pct-1 (Cyclin-dependent kinase 17)
- dkf-1 (Serine/threonine-protein kinase dkf-1)
- pkd-2 (Polycystin-2)
- daf-18 (Phosphatidylinositol 3,4,5-trisphosphate 3-phosphatase and dual-specificity protein phosphatase daf-18)
- gur-3 (Gustatory receptor family protein 3)
- unc-64 (Syntaxin-1A homolog)
- gar-1 (G-protein coupled receptors family 1 profile domain-containing protein;putative muscarinic acetylcholine receptor gar-1)
- gcy-35 (Guanylate cyclase domain-containing protein;Soluble guanylate cyclase gcy-35)
- cyy-1 (Cyclin-Y)
- kin-10 (Casein kinase II subunit beta)
- elp-1 (Echinoderm microtubule-associated protein-like elp-1;HELP domain-containing protein)
- nab-1 (Neurabin-1)
- dop-4 (Dopamine receptor 4)
- dex-1 (Dendrite extension defective protein 1)
- stim-1 (Stromal interaction molecule 1)
- tsp-17 (Tetraspanin-17)
